Organism: Homo sapiens
Source: Probes & Drugs

Targets (4):
- AVPR1A (arginine vasopressin receptor 1A): biochemical pActivity 7.89; cellular pActivity 7.27
- AVPR1B (arginine vasopressin receptor 1B): cellular pActivity 9.43
- AVPR2 (arginine vasopressin receptor 2): biochemical pActivity 9.7; cellular pActivity 6.88
- OXTR (oxytocin receptor): cellular pActivity 5.96

Compound: D[Arg4]AVP
